# post-anaphase array microtubule

Organism: Candida albicans SC5314
Source: Gene Ontology annotations
Aspect: cellular component
Evidence codes: IEA electronic annotation

Any microtubule that is part of a post-anaphase microtubule array.

Genes annotated directly (1):
- CAALFM_C307770CA (uncharacterized protein): located in, IEA

Identifier: GO:1905759
Synonyms: microtubule of PAA; microtubule of post-anaphase array; microtubule of post-anaphase microtubule array; microtubuli of PAA; microtubuli of post-anaphase array; microtubuli of post-anaphase microtubule array
Parent terms: is a microtubule; part of post-anaphase microtubule array
